DCAF10 (Homo sapiens): relations recorded in MSigDB transcription factor motif sets

DCAF10 has its expression controlled by ELK1; GABPA; GABPB2; HSF1; SP1.